Dab2ip
Mus musculus, miEAA, NPInter mature

microRNAs (26):
- mmu-miR-126a-5p
- mmu-miR-302b-3p
- mmu-miR-32-5p
- mmu-miR-92b-3p
- mmu-miR-3472
- mmu-miR-92a-3p
- mmu-miR-467b-3p
- mmu-miR-673-3p
- mmu-miR-29a-3p
- mmu-miR-29b-3p
- mmu-miR-101b-3p
- mmu-miR-345-3p
- mmu-miR-188-3p
- mmu-miR-466l-3p
- mmu-miR-693-3p
- mmu-miR-367-3p
- mmu-miR-203-3p
- mmu-miR-504-5p
- mmu-miR-25-3p
- mmu-miR-29c-3p
- mmu-miR-33-3p
- mmu-miR-493-3p
- mmu-miR-363-3p
- mmu-miR-214-3p
- mmu-miR-302c-3p
- mmu-miR-323-3p
